# acylpyruvate hydrolase activity

Organism: Sus scrofa
Source: Gene Ontology annotations
Aspect: molecular function
Evidence codes: IEA electronic annotation

Catalysis of the reaction: a 3-acylpyruvate + H2O = a carboxylate + pyruvate.

Genes annotated directly (1):
- FAHD1 (FAH domain containing oxaloacetate decarboxylase 1): enables, IEA

Identifier: GO:0047621
Parent terms: is a hydrolase activity, acting on carbon-carbon bonds, in ketonic substances
